# Generalized arterial calcification of infancy ORPHA:51608

Organism: Homo sapiens
Source: Enrichr library Orphanet Augmented 2021
Set type: genes associated with a disease
Resource: http://www.orphadata.org/

Genes (102):
- A1CF (APOBEC1 complementation factor)
- ABCC6 (ATP binding cassette subfamily C member 6)
- ABCC6P1 (ATP binding cassette subfamily C member 6 pseudogene 1)
- ABCC6P2 (ATP binding cassette subfamily C member 6 pseudogene 2)
- ABCG5 (ATP binding cassette subfamily G member 5)
- ABCG8 (ATP binding cassette subfamily G member 8)
- ACOX2 (acyl-CoA oxidase 2)
- ADH1A (alcohol dehydrogenase 1A (class I), alpha polypeptide)
- ADH1B (alcohol dehydrogenase 1B (class I), beta polypeptide)
- ADH4 (alcohol dehydrogenase 4 (class II), pi polypeptide)
- ADH6 (alcohol dehydrogenase 6 (class V))
- AFM (afamin)
- AGTR1 (angiotensin II receptor type 1)
- AGXT (alanine--glyoxylate aminotransferase)
- AGXT2 (alanine--glyoxylate aminotransferase 2)
- AHSG (alpha 2-HS glycoprotein)
- ALB (albumin)
- AMBP (alpha-1-microglobulin/bikunin precursor)
- ANGPTL3 (angiopoietin like 3)
- ANGPTL8 (angiopoietin like 8)
- ANKS4B (ankyrin repeat and sterile alpha motif domain containing 4B)
- AOC4P (amine oxidase copper containing 4, pseudogene)
- APOA2 (apolipoprotein A2)
- APOA5 (apolipoprotein A5)
- APOB (apolipoprotein B)
- APOC3 (apolipoprotein C3)
- APOH (apolipoprotein H)
- BHMT (betaine--homocysteine S-methyltransferase)
- BHMT2 (betaine--homocysteine S-methyltransferase 2)
- C6 (complement C6)
- C8A (complement C8 alpha chain)
- C8B (complement C8 beta chain)
- CFHR5 (complement factor H related 5)
- CPN1 (carboxypeptidase N subunit 1)
- CYB5A (cytochrome b5 type A)
- CYP8B1 (cytochrome P450 family 8 subfamily B member 1)
- DNAJC22 (DnaJ heat shock protein family (Hsp40) member C22)
- EHHADH (enoyl-CoA hydratase and 3-hydroxyacyl CoA dehydrogenase)
- ENPP1 (ectonucleotide pyrophosphatase/phosphodiesterase 1)
- ENTPD5 (ectonucleoside triphosphate diphosphohydrolase 5)
- F10 (coagulation factor X)
- F11 (coagulation factor XI)
- F13B (coagulation factor XIII B chain)
- F2 (coagulation factor II, thrombin)
- F7 (coagulation factor VII)
- FABP1 (fatty acid binding protein 1)
- FGA (fibrinogen alpha chain)
- FGB (fibrinogen beta chain)
- FGG (fibrinogen gamma chain)
- FZD4 (frizzled class receptor 4)
- G6PC1 (glucose-6-phosphatase catalytic subunit 1)
- GC (GC vitamin D binding protein)
- GGCX (gamma-glutamyl carboxylase)
- GHR (growth hormone receptor)
- HAO1 (hydroxyacid oxidase 1)
- HAO2 (hydroxyacid oxidase 2)
- HMGCS2 (3-hydroxy-3-methylglutaryl-CoA synthase 2)
- HNF1A (HNF1 homeobox A)
- HNF4A (hepatocyte nuclear factor 4 alpha)
- HPN (hepsin)
- HPX (hemopexin)
- KLB (klotho beta)
- KNG1 (kininogen 1)
- LBP (lipopolysaccharide binding protein)
- MBL2 (mannose binding lectin 2)
- MLXIPL (MLX interacting protein like)
- MTND4P20 (MT-ND4 pseudogene 20)
- NPC1L1 (NPC1 like intracellular cholesterol transporter 1)
- NR0B2 (nuclear receptor subfamily 0 group B member 2)
- NR1H4 (nuclear receptor subfamily 1 group H member 4)
- OTC (ornithine transcarbamylase)
- PAH (phenylalanine hydroxylase)
- PCK1 (phosphoenolpyruvate carboxykinase 1)
- PLA2G12B (phospholipase A2 group XIIB)
- PON1 (paraoxonase 1)
- PON3 (paraoxonase 3)
- PRODH2 (proline dehydrogenase 2)
- RNASE4 (ribonuclease A family member 4)
- SERPINA11 (serpin family A member 11)
- SERPINA4 (serpin family A member 4)
- SERPINA5 (serpin family A member 5)
- SERPINA6 (serpin family A member 6)
- SERPINA7 (serpin family A member 7)
- SLC17A1 (solute carrier family 17 member 1)
- SLC17A2 (solute carrier family 17 member 2)
- SLC17A4 (solute carrier family 17 member 4)
- SLC19A3 (solute carrier family 19 member 3)
- SLC28A1 (solute carrier family 28 member 1)
- SLC2A2 (solute carrier family 2 member 2)
- SLC38A4 (solute carrier family 38 member 4)
- SLC39A5 (solute carrier family 39 member 5)
- SMLR1 (small leucine rich protein 1)
- SULT2A1 (sulfotransferase family 2A member 1)
- TAT (tyrosine aminotransferase)
- TM4SF4 (transmembrane 4 L six family member 4)
- TM4SF5 (transmembrane 4 L six family member 5)
- TMEM82 (transmembrane protein 82)
- TTPA (alpha tocopherol transfer protein)
- UGT2A3 (UDP glucuronosyltransferase family 2 member A3)
- UGT2B10 (UDP glucuronosyltransferase family 2 member B10)
- UGT2B27P (UDP glucuronosyltransferase family 2 member B27, pseudogene)
- UGT2B4 (UDP glucuronosyltransferase family 2 member B4)
